Organism: Nakaseomyces glabratus CBS 138
Source: Gene Ontology annotations
Aspect: molecular function
Evidence codes: IEA electronic annotation

Genes annotated directly (2):
- CAGL0F05885g: enables, IEA
- CAGL0I02750g: enables, IEA

GO term: cytoskeletal protein-membrane anchor activity
The binding activity of a molecule that brings together a cytoskeletal protein or protein complex and a plasma membrane lipid or membrane-associated protein, in order to maintain the localization of the cytoskeleton at a specific cortical membrane location.
Identifier: GO:0106006
Synonyms: cytoskeletal protein to membrane recruiting activity
Parent terms: is a cytoskeletal adaptor activity; is a protein-membrane adaptor activity
